Pathway: Sensory perception of sweet, bitter, and umami (glutamate) taste
Species: Rattus norvegicus
Database: Reactome, Enrichment Map gene sets
Identifier: R-RNO-9717207.1
Note: members projected from human orthologs

Genes (21):
Tas2r137, Tas2r120, Tas1r1, Tas2r7, Tas2r108, Tas2r144, Tas2r140, Tas2r138, Tas2r139, Gnb3, Itpr3, Tas2r118, Tas2r119, Tas2r106, Gnb1, Tas2r136, Tas2r13, Tas2r126, Gnat3, Tas1r3, Tas1r2
